Organism: Caenorhabditis elegans
Source: WormEnrichr library GO Biological Process 2018
Set type: genes annotated to a Gene Ontology biological process

Genes (18):
- hmp-1 (Alpha-catenin-like protein hmp-1;Vinculin)
- rga-8 (Rho-GAP domain-containing protein)
- pat-3 (Integrin beta pat-3)
- rho-1 (Ras-like GTP-binding protein rhoA)
- rga-3 (Rho-GAP domain-containing protein)
- cdc-42 (Cell division control protein 42 homolog)
- jac-1 (Fibronectin type-III domain-containing protein;Juxtamembrane domain-associated catenin)
- chw-1 (CHp/Wrch Rho-like protein homolog)
- pat-4 (Integrin-linked protein kinase homolog pat-4)
- rict-1 (RICTOR_N domain-containing protein;Rapamycin-insensitive companion of mTOR domain-containing protein)
- ect-2 (Protein ECT2)
- toca-1 (Transducer of Cdc42-dependent actin assembly protein 1 homolog)
- crp-1 (Cdc-42 Related Protein)
- sup-12 (RRM domain-containing protein)
- rga-4 (Rho-GAP domain-containing protein)
- toca-2 (Transducer of Cdc42-dependent actin assembly protein 2 homolog)
- mlst-8 (Target of rapamycin complex subunit lst8)
- mab-20 (Semaphorin-2A)

Gene set: regulation of actin filament-based process (GO:0032970)
